Organism: Gallus gallus
Source: Gene Ontology annotations
Aspect: molecular function
Evidence codes: IBA biological aspect of ancestor; IEA electronic annotation

Genes annotated directly (2):
- PAPSS2 (3'-phosphoadenosine 5'-phosphosulfate synthase 2): enables, IEA
- PAPSS1 (3'-phosphoadenosine 5'-phosphosulfate synthase 1): enables, IEA; IBA

GO term: adenylylsulfate kinase activity
Catalysis of the reaction: adenosine 5'-phosphosulfate + ATP = 3'-phosphoadenylyl sulfate + ADP + H+.
Identifier: GO:0004020
Synonyms: adenosine-5'-phosphosulfate 3'-phosphotransferase activity; adenosine-5'-phosphosulphate 3'-phosphotransferase activity; adenylyl-sulfate kinase activity; adenylyl-sulphate kinase activity
Parent terms: is a kinase activity; is a phosphotransferase activity, alcohol group as acceptor
